Regulator: RFC1 (replication factor C subunit 1)
Species: Homo sapiens
Database: RegNetwork

Targets (15):
- BRCA1 (BRCA1 DNA repair associated)
- BRD4 (bromodomain containing 4)
- CASP3 (caspase 3)
- CCND1 (cyclin D1)
- CDK4 (cyclin dependent kinase 4)
- CEBPA (CCAAT enhancer binding protein alpha)
- HDAC1 (histone deacetylase 1)
- MYOC (myocilin)
- PCNA (proliferating cell nuclear antigen)
- RELA (RELA proto-oncogene, NF-kB subunit)
- RFC1 (replication factor C subunit 1)
- RFC2 (replication factor C subunit 2)
- RFC3 (replication factor C subunit 3)
- SMC1A (structural maintenance of chromosomes 1A)
- TCEAL1 (transcription elongation factor A like 1)
